Disease: immunodeficiency 44
Species: Xenopus laevis
Database: Alliance of Genome Resources disease annotations
Description: A primary immunodeficiency disease characterized by increased susceptibility to viral infections and adverse multisystemic reaction to vaccination with apparent defects in mitochondrial fission and fusion that has material basis in homozygous or compound heterozygous mutation in the STAT2 gene on chromosome 12q13.3.
Identifier: DOID:0111975
Synonyms: IMD44; PRIMARY IMMUNODEFICIENCY WITH POST-MEASLES-MUMPS-RUBELLA VACCINE VIRAL INFECTION
Parent terms: is a autosomal recessive disease; is a primary immunodeficiency disease
Evidence codes: IEA electronic annotation

Associated genes (2):
- stat2.L (signal transducer and activator of transcription 2 L homeolog): implicated via orthology, IEA based on STAT2 (Hsa)
- stat2.S (signal transducer and activator of transcription 2 S homeolog): implicated via orthology, IEA based on STAT2 (Hsa)
